Relations of Homo sapiens RAB3B in curated interaction databases, through Pathway Commons

RAB3B interacts with ABCD3 (BioGRID) [PMID 34079125]; ACBD3 (BioGRID) [PMID 34079125]; ACBD5 (BioGRID) [PMID 34079125]; ACSL3 (BioGRID) [PMID 34079125]; ACVR1 (BIND/HPRD) [PMID 15761153]; ADAM11 (BioGRID) [PMID 33961781]; ADGRB1 (BioGRID) [PMID 33961781]; AKAP1 (BioGRID) [PMID 34079125]; ALDH3A2 (BioGRID) [PMID 34079125]; ANKLE2 (BioGRID) [PMID 34079125]; APBB1 (BioGRID) [PMID 34079125]; APBB2 (BioGRID) [PMID 34079125]; APLNR (IntAct/BioGRID) [PMID 28514442, 33961781]; ARF1 (BioGRID) [PMID 34079125]; ARFGAP3 (BioGRID) [PMID 34079125]; ARFIP1 (BioGRID) [PMID 34079125]; ARHGAP1 (BioGRID) [PMID 34079125]; ARHGEF10 (BioGRID) [PMID 34079125]; ARL13B (BioGRID) [PMID 34079125]; ATG2A (BioGRID) [PMID 34079125]; ATP1A1 (BioGRID) [PMID 34079125]; ATP2A1 (BioGRID) [PMID 34079125]; ATP2B1 (BioGRID) [PMID 34079125]; ATP5F1B (BioGRID) [PMID 34079125]; ATP6AP2 (BioGRID) [PMID 34079125].
RAB3B interacts with ATP6V1B2 (BioGRID) [PMID 34079125]; ATP9A (BioGRID) [PMID 34079125]; AUP1 (BioGRID) [PMID 34079125]; BASP1 (BioGRID) [PMID 34079125]; BCAP31 (BioGRID) [PMID 34079125]; BLTP3A (BioGRID) [PMID 34079125]; BLTP3B (BioGRID) [PMID 34079125]; BNIP2 (BioGRID) [PMID 34079125]; BRAF (BioGRID) [PMID 34079125]; BSG (BioGRID) [PMID 34079125]; CALM1 (HPRD) [PMID 11741295]; CALM2 (HPRD) [PMID 11741295]; CALM3 (HPRD) [PMID 11741295]; CAMLG (BioGRID) [PMID 34079125]; CAV1 (BioGRID) [PMID 34079125]; CCDC47 (BioGRID) [PMID 34079125]; CD1A (BioGRID) [PMID 33961781]; CDCA3 (BioGRID) [PMID 34079125]; CDK5RAP3 (BioGRID) [PMID 34079125]; CDKAL1 (BioGRID) [PMID 34079125]; CEMIP2 (BioGRID) [PMID 34079125]; CFTR (IntAct/BioGRID) [PMID 26618866]; CGAS (BioGRID) [PMID 30471916]; CHM (HPRD) [PMID 12535645]; CHML (BioGRID) [PMID 34079125].
RAB3B interacts with CHMP7 (BioGRID) [PMID 34079125]; CHRM4 (IntAct/BioGRID) [PMID 28514442]; CISD2 (BioGRID) [PMID 34079125]; CKAP4 (BioGRID) [PMID 34079125]; CLCC1 (BioGRID) [PMID 34079125]; CLCN7 (BioGRID) [PMID 34079125]; CLPP (BioGRID) [PMID 32628020]; CNDP1 (IntAct/BioGRID) [PMID 26186194, 28514442, 33961781]; CPD (BioGRID) [PMID 34079125]; CPNE8 (BioGRID) [PMID 34079125]; CRACR2A (BioGRID) [PMID 34079125]; CST9L (BioGRID) [PMID 33961781]; CSTL1 (BioGRID) [PMID 33961781]; CTBP2 (BioGRID) [PMID 30585266]; CUL3 (BioGRID) [PMID 35563538]; CXADR (BioGRID) [PMID 34079125]; DDRGK1 (BioGRID) [PMID 34079125]; DEPDC1B (BioGRID) [PMID 34079125]; DHCR7 (BioGRID) [PMID 34079125]; DMXL1 (BioGRID) [PMID 34079125]; DNAJC1 (BioGRID) [PMID 34079125]; DNM1L (BioGRID) [PMID 34079125]; DOP1B (BioGRID) [PMID 34079125]; DSG2 (BioGRID) [PMID 34079125]; EHBP1 (BioGRID) [PMID 34079125].
RAB3B interacts with EIF2AK3 (BioGRID) [PMID 34079125]; EMD (BioGRID) [PMID 34079125]; EPHA2 (BioGRID) [PMID 34079125]; ESYT1 (BioGRID) [PMID 34079125]; ESYT2 (BioGRID) [PMID 34079125]; EXD2 (BioGRID) [PMID 34079125]; FAF2 (BioGRID) [PMID 34079125]; FAM131B (BioGRID) [PMID 34079125]; FAM135A (BioGRID) [PMID 34079125]; FAM83B (BioGRID) [PMID 34079125]; FAM91A1 (BioGRID) [PMID 34079125]; FFAR1 (BioGRID) [PMID 33961781]; FKBP8 (BioGRID) [PMID 34079125]; FLCN (BioGRID) [PMID 28656962]; FLOT2 (BioGRID) [PMID 34079125]; FNDC3A (BioGRID) [PMID 34079125]; GBF1 (BioGRID) [PMID 34079125]; GDI1 (BioGRID) [PMID 11741295]; GOLGA2 (BioGRID) [PMID 34079125]; GOLGA3 (BioGRID) [PMID 34079125]; GOLGA5 (BioGRID) [PMID 34079125]; GOLGB1 (BioGRID) [PMID 34079125]; GOPC (BioGRID) [PMID 34079125]; GORASP2 (BioGRID) [PMID 34079125]; GPAT3 (BioGRID) [PMID 34079125].
RAB3B interacts with GPR182 (BioGRID) [PMID 33961781]; GPR45 (BioGRID) [PMID 33961781]; GRPR (IntAct/BioGRID) [PMID 28514442, 33961781]; H3C1 (BioGRID) [PMID 34079125]; H3C10 (BioGRID) [PMID 34079125]; H3C11 (BioGRID) [PMID 34079125]; H3C12 (BioGRID) [PMID 34079125]; H3C2 (BioGRID) [PMID 34079125]; H3C3 (BioGRID) [PMID 34079125]; H3C4 (BioGRID) [PMID 34079125]; H3C6 (BioGRID) [PMID 34079125]; H3C7 (BioGRID) [PMID 34079125]; H3C8 (BioGRID) [PMID 34079125]; H4C1 (BioGRID) [PMID 34079125]; H4C11 (BioGRID) [PMID 34079125]; H4C12 (BioGRID) [PMID 34079125]; H4C13 (BioGRID) [PMID 34079125]; H4C14 (BioGRID) [PMID 34079125]; H4C15 (BioGRID) [PMID 34079125]; H4C16 (BioGRID) [PMID 34079125]; H4C2 (BioGRID) [PMID 34079125]; H4C3 (BioGRID) [PMID 34079125]; H4C4 (BioGRID) [PMID 34079125]; H4C5 (BioGRID) [PMID 34079125]; H4C6 (BioGRID) [PMID 34079125].
RAB3B interacts with H4C8 (BioGRID) [PMID 34079125]; H4C9 (BioGRID) [PMID 34079125]; HEXIM1 (BioGRID) [PMID 29845934]; HK1 (BioGRID) [PMID 34079125]; HLA-C (BioGRID) [PMID 33961781, 34079125]; HMOX2 (BioGRID) [PMID 34079125]; HSD17B1 (BioGRID) [PMID 33961781]; HSPA1A (BioGRID) [PMID 34079125]; HSPA1B (BioGRID) [PMID 34079125]; HSPA7 (BioGRID) [PMID 34079125]; ICAM2 (BioGRID) [PMID 33961781]; IGF2R (BioGRID) [PMID 34079125]; IL12A (IntAct/BioGRID) [PMID 28514442]; IL13RA2 (IntAct/BioGRID) [PMID 28514442]; INF2 (BioGRID) [PMID 34079125]; INPP5F (BioGRID) [PMID 34079125]; ITGB1 (BioGRID) [PMID 34079125]; JPH1 (BioGRID) [PMID 34079125]; KCTD15 (BioGRID) [PMID 29665387]; KIAA1549 (BioGRID) [PMID 34079125]; KTN1 (BioGRID) [PMID 34079125]; LAGE3 (BioGRID) [PMID 33961781]; LAMP1 (BioGRID) [PMID 34079125]; LAMP2 (BioGRID) [PMID 34079125]; LAMP3 (IntAct/BioGRID) [PMID 28514442, 34079125].
RAB3B interacts with LAMTOR1 (BioGRID) [PMID 34079125]; LBR (BioGRID) [PMID 34079125]; LEMD3 (BioGRID) [PMID 34079125]; LMAN1 (BioGRID) [PMID 34079125]; LMNB1 (BioGRID) [PMID 34079125]; LNPEP (BioGRID) [PMID 34079125]; LNPK (BioGRID) [PMID 34079125]; LRP8 (BioGRID) [PMID 34079125]; LRRC25 (BioGRID) [PMID 33961781]; LRRC59 (BioGRID) [PMID 34079125]; LSR (BioGRID) [PMID 34079125]; LY86 (BioGRID) [PMID 33961781]; MACO1 (BioGRID) [PMID 34079125]; MADD (BioGRID) [PMID 34079125]; MAGEA8 (BioGRID) [PMID 33961781]; MAPT (IntAct) [PMID 35063084]; MAS1 (IntAct/BioGRID) [PMID 28514442, 33961781]; MAVS (BioGRID) [PMID 34079125]; MB21D2 (BioGRID) [PMID 34079125]; MGARP (BioGRID) [PMID 33961781]; MLNR (BioGRID) [PMID 33961781]; MMGT1 (BioGRID) [PMID 34079125]; MON2 (BioGRID) [PMID 34079125]; MTCH1 (BioGRID) [PMID 32877691]; MTCH2 (BioGRID) [PMID 32877691].
RAB3B interacts with MTDH (BioGRID) [PMID 34079125]; MTMR6 (BioGRID) [PMID 34079125]; MXRA7 (BioGRID) [PMID 34079125]; MYO5A (BioGRID) [PMID 34079125]; MYO5B (BioGRID) [PMID 26553929]; MYO5C (BioGRID) [PMID 34079125]; NDC1 (BioGRID) [PMID 34079125]; NIN (BioGRID) [PMID 28718761]; NOTCH2 (BioGRID) [PMID 34079125]; NRP1 (BioGRID) [PMID 34709727]; NSDHL (BioGRID) [PMID 34079125]; NUFIP1 (IntAct/BioGRID) [PMID 26186194, 28514442]; NUMB (BioGRID) [PMID 34079125]; OCIAD1 (BioGRID) [PMID 34079125]; OCLN (BioGRID) [PMID 34079125]; OCRL (BioGRID) [PMID 34079125]; OSBPL11 (BioGRID) [PMID 34079125]; OSBPL8 (BioGRID) [PMID 34079125]; OXR1 (BioGRID) [PMID 34079125]; PACSIN2 (BioGRID) [PMID 34079125]; PDCL (BioGRID) [PMID 34079125]; PDXDC1 (BioGRID) [PMID 34079125]; PDZD8 (BioGRID) [PMID 34079125]; PEX14 (BioGRID) [PMID 34079125]; PGRMC1 (BioGRID) [PMID 34079125].
RAB3B interacts with PGRMC2 (BioGRID) [PMID 34079125]; PIGR (BioGRID/HPRD) [PMID 11832247]; PLEKHA4 (BioGRID) [PMID 31091453]; POR (BioGRID) [PMID 34079125]; PREB (BioGRID) [PMID 34079125]; PTPN1 (BioGRID) [PMID 34079125]; RAB11A (BioGRID) [PMID 26553929]; RAB11B (BioGRID) [PMID 34079125]; RAB11FIP5 (BioGRID) [PMID 34079125]; RAB19 (BioGRID) [PMID 34079125]; RAB1A (BioGRID) [PMID 34079125]; RAB25 (BioGRID) [PMID 37232246]; RAB2A (BioGRID) [PMID 34079125]; RAB3A (IntAct/BioGRID) [PMID 26186194, 28514442, 33961781]; RAB5C (BioGRID) [PMID 34079125]; RAB6A (BioGRID) [PMID 34079125]; RAB7A (BioGRID) [PMID 34079125]; RAB8A (BioGRID) [PMID 26553929]; RABIF (IntAct/BioGRID) [PMID 32296183, 33961781]; RABL3 (BioGRID) [PMID 34079125]; RAET1E (IntAct/BioGRID) [PMID 28514442, 33961781]; RASEF (BioGRID) [PMID 34079125]; REEP5 (BioGRID) [PMID 34079125]; RHOT2 (BioGRID) [PMID 32877691]; RIMS2 (HPRD) [PMID 12578829].
RAB3B interacts with RPH3A (BioGRID/HPRD) [PMID 8636125]; RPH3AL (HPRD) [PMID 12578829]; RRBP1 (BioGRID) [PMID 34079125]; RTN1 (BioGRID) [PMID 34079125]; RTN3 (BioGRID) [PMID 34079125]; RTN4 (BioGRID) [PMID 34079125]; SCAMP1 (BioGRID) [PMID 34079125]; SCAMP3 (BioGRID) [PMID 34079125]; SCARB1 (BioGRID) [PMID 34079125]; SCFD1 (BioGRID) [PMID 34079125]; SCYL2 (BioGRID) [PMID 34079125]; SEC22B (BioGRID) [PMID 34079125]; SEC23IP (BioGRID) [PMID 34079125]; SEC24B (BioGRID) [PMID 34079125]; SEC63 (BioGRID) [PMID 34079125]; SEMA4C (BioGRID) [PMID 34079125]; SGSM2 (BioGRID) [PMID 21808068]; SLAMF1 (BioGRID) [PMID 26186194, 33961781]; SLC12A2 (BioGRID) [PMID 34079125]; SLC12A6 (BioGRID) [PMID 34079125]; SLC15A1 (IntAct/BioGRID) [PMID 28514442, 33961781]; SLC1A5 (BioGRID) [PMID 34079125]; SLC29A1 (BioGRID) [PMID 34079125]; SLC30A1 (BioGRID) [PMID 34079125]; SLC30A6 (BioGRID) [PMID 34079125].
RAB3B interacts with SLC33A1 (BioGRID) [PMID 34079125]; SLC38A1 (BioGRID) [PMID 34079125]; SLC38A2 (BioGRID) [PMID 34079125]; SLC39A14 (BioGRID) [PMID 34079125]; SLC3A2 (BioGRID) [PMID 34079125]; SLC4A7 (BioGRID) [PMID 34079125]; SLC5A8 (IntAct/BioGRID) [PMID 28514442, 33961781]; SLC6A15 (BioGRID) [PMID 34079125]; SLC6A8 (BioGRID) [PMID 34079125]; SLC7A2 (BioGRID) [PMID 34079125]; SLC7A5 (BioGRID) [PMID 34079125]; SMAD1 (BIND/HPRD) [PMID 15761153]; SMAD4 (BIND/HPRD) [PMID 15761153]; SMCR8 (BioGRID) [PMID 34079125]; SMPD4 (BioGRID) [PMID 34079125]; SNAP23 (BioGRID) [PMID 34079125]; SNAP29 (BioGRID) [PMID 34079125]; SNAP47 (BioGRID) [PMID 34079125]; SNCA (BioGRID) [PMID 36634849]; SPRY4 (BioGRID) [PMID 34079125]; SRPRA (BioGRID) [PMID 34079125]; STAU1 (BioGRID) [PMID 36232890]; STBD1 (BioGRID) [PMID 34079125]; STEAP3 (BioGRID) [PMID 34079125]; STIM1 (BioGRID) [PMID 34079125].
RAB3B interacts with STIM2 (BioGRID) [PMID 34079125]; STT3B (BioGRID) [PMID 34079125]; STX12 (BioGRID) [PMID 34079125]; STX3 (BioGRID) [PMID 26553929]; STX5 (BioGRID) [PMID 34079125]; STX7 (BioGRID) [PMID 34079125]; SV2A (BioGRID) [PMID 33961781]; SYAP1 (BioGRID) [PMID 34079125]; SYNE1 (BioGRID) [PMID 34079125]; SYNE2 (BioGRID) [PMID 34079125]; SYTL4 (BioGRID) [PMID 26553929, 34079125]; SYTL5 (BioGRID) [PMID 34079125]; TACC1 (BioGRID) [PMID 34079125]; TACR3 (BioGRID) [PMID 33961781]; TC2N (BioGRID) [PMID 34079125]; TDRKH (BioGRID) [PMID 34079125]; TEX2 (BioGRID) [PMID 34079125]; TEX264 (BioGRID) [PMID 34079125]; TFRC (BioGRID) [PMID 34079125]; TGFBR1 (BIND/HPRD) [PMID 15761153]; TGOLN2 (IntAct/BioGRID) [PMID 26186194, 28514442]; TMCO1 (BioGRID) [PMID 34079125]; TMEM199 (BioGRID) [PMID 34079125]; TMEM87A (BioGRID) [PMID 34079125]; TMEM9 (BioGRID) [PMID 33961781, 34079125].
RAB3B interacts with TMF1 (BioGRID) [PMID 34079125]; TMX1 (BioGRID) [PMID 34079125]; TOR1AIP1 (BioGRID) [PMID 34079125]; TOR1AIP2 (BioGRID) [PMID 34079125]; TPD52L2 (BioGRID) [PMID 34079125]; TRIM13 (BioGRID) [PMID 34079125]; TRIM67 (BioGRID) [PMID 36215168]; TRIP11 (BioGRID) [PMID 34079125]; UBB (BioGRID) [PMID 34079125]; UBE2J1 (BioGRID) [PMID 34079125]; UBIAD1 (BioGRID) [PMID 34079125]; UBXN4 (BioGRID) [PMID 34079125]; UFL1 (BioGRID) [PMID 34079125]; VAMP2 (BioGRID) [PMID 34079125]; VAMP3 (BioGRID) [PMID 34079125]; VAMP7 (BioGRID) [PMID 34079125]; VAMP8 (BioGRID) [PMID 34079125]; VANGL1 (BioGRID) [PMID 34079125]; VAPA (BioGRID) [PMID 34079125]; VAPB (BioGRID) [PMID 34079125]; VEZT (BioGRID) [PMID 34079125]; VPS13B (BioGRID) [PMID 34079125]; VPS13C (BioGRID) [PMID 34079125]; VPS13D (BioGRID) [PMID 34079125]; VPS45 (BioGRID) [PMID 34079125].
RAB3B interacts with VRK2 (BioGRID) [PMID 34079125]; VRTN (IntAct/BioGRID) [PMID 32296183]; WDR41 (BioGRID) [PMID 34079125]; WDR7 (BioGRID) [PMID 34079125]; WHAMM (BioGRID) [PMID 34079125]; YKT6 (BioGRID) [PMID 34079125]; ZC3HAV1 (BioGRID) [PMID 34079125].